Structure: pharyngeal pouch 1
Species: Danio rerio
Database: Alliance of Genome Resources curated wild-type expression
Description: Most anterior pharyngeal pouch.
Identifier: ZFA:0001128
Synonyms: pharyngeal pouches 1
Parent terms: is a pharyngeal pouch
Aspect: zebrafish anatomy

Genes expressed here (13):
- irx7 (iroquois homeobox 7): (Pharyngula:Prim-25, RNA in situ) PMID:26555055
- edn1 (endothelin 1): (Hatching:Long-pec, RNA in situ) PMID:10934026
- alcama (activated leukocyte cell adhesion molecule a): (Pharyngula:Prim-25, immunohistochemistry) PMID:32061871; (Pharyngula:Prim-25, immunohistochemistry) PMID:16871626; 3 more
- pax1b (paired box 1b): (Hatching:Long-pec, RNA in situ) PMID:32061871; (Pharyngula:Prim-25, RNA in situ) PMID:32061871; 2 more
- fgf3 (fibroblast growth factor 3): (Hatching:Long-pec, RNA in situ) PMID:20423710; (Pharyngula:Prim-25, RNA in situ) PMID:32061871; 4 more
- ncs1a (neuronal calcium sensor 1a): (Pharyngula:Prim-25, RNA in situ) PMID:15898063
- fras1 (Fraser extracellular matrix complex subunit 1): (Hatching:Long-pec, RNA in situ) PMID:22782724; (Hatching:Pec-fin, RNA in situ) PMID:22782724; 1 more
- dkk1b (dickkopf WNT signaling pathway inhibitor 1b): (Pharyngula:Prim-15, RNA in situ) PMID:25058015; (Hatching:Long-pec, RNA in situ) PMID:25058015; 1 more
- foxi1 (forkhead box i1): (Segmentation:20-25 somites, RNA in situ) PMID:12702667; (Segmentation:14-19 somites, RNA in situ) PMID:12702667
- shha (sonic hedgehog signaling molecule a): (Hatching:Long-pec, RNA in situ) PMID:10934026
- dlx2a (distal-less homeobox 2a): (Pharyngula:Prim-25, RNA in situ) PMID:32061871
- nkx2-3 (NK2 homeobox 3): (Hatching:Long-pec, RNA in situ) PMID:29353058; (Hatching:Long-pec, RNA in situ) PMID:25058015; 6 more
- pax1a (paired box 1a): (Pharyngula:Prim-25, RNA in situ) PMID:32061871; (Hatching:Long-pec, RNA in situ) PMID:32061871; 2 more
